# decreased hepatocyte mitochondrial DNA content

Organism: Mus musculus
Source: Mouse Genome Informatics, Mammalian Phenotype annotations of single-gene genotypes

less than expected amount of DNA contained within the mitochondria of a hepatocyte

Genes whose perturbation gives this phenotype (7):
- Dguok (deoxyguanosine kinase): Dguok<tm1.1Anka>/Dguok<tm1.1Anka> PMID:31127938
- Gfer (growth factor, augmenter of liver regeneration): Gfer<tm1(KOMP)Mbp>/Gfer<+> PMID:25977511
- Mpv17 (MpV17 mitochondrial inner membrane protein): Mpv17/Mpv17 PMID:18818194
- Pdss2 (prenyl (solanesyl) diphosphate synthase, subunit 2): Pdss2<kd>/Pdss2<kd> PMID:23150520
- Serac1 (serine active site containing 1): Serac1<em1Bcgen>/Serac1<em1Bcgen> PMID:35235340
- Sesn2 (sestrin 2): Sesn2<Gt(RRJ141)Byg>/Sesn2<Gt(RRJ141)Byg> PMID:22958918
- Sucla2 (succinate-Coenzyme A ligase, ADP-forming, beta subunit): Sucla2<Gt(IST10208H1)Tigm>/Sucla2<+> PMID:27496549

Identifier: MP:0014388
Synonyms: decreased hepatocyte mitochondrial genome size; decreased hepatocyte mtDNA amount; reduced hepatocyte mitochondrial DNA content
Parent terms: is a decreased mitochondrial DNA content; is a abnormal hepatocyte mitochondrial morphology
